Organism: Bos taurus
Source: Gene Ontology annotations
Aspect: biological process
Evidence codes: IBA biological aspect of ancestor; IEA electronic annotation; ISS sequence or structural similarity

Genes annotated directly (3):
- RNF31 (ring finger protein 31): involved in, IBA; IEA
- SHARPIN (SHANK associated RH domain interactor): involved in, ISS
- RBCK1 (RANBP2-type and C3HC4-type zinc finger containing 1): involved in, IEA

GO term: protein linear polyubiquitination
A protein ubiquitination process in which a linear polymer of ubiquitin, formed by the amino-terminal methionine (M1) of one ubiquitin molecule and by the carboxy-terminal glycine (G76) of the next, is added to a protein.
Identifier: GO:0097039
Parent terms: is a protein polyubiquitination
